Gene list: autophagosome assembly (GO:0000045)
Species: Danio rerio
Database: FishEnrichr library GO Biological Process 2018
Set type: genes annotated to a Gene Ontology biological process

Genes (43):
emc6, atg3, gabarapl2, atg16l2, ulk2, trappc8, atg14, atg12, atg16l1, wipi1, atg7, rab23, gabarapa, tp53inp1, atg2b, rab1ab, atg9b, atg13, gabarapb, nsfl1c, wdr45b, atg101, wdr45, atg4a, si:ch1073-143l10,
zgc:92606, rb1cc1, wipi2, atg4b, map1lc3a, atg9a, ubxn2a, atg5, map1lc3c, si:ch73-45o6, map1lc3b, becn1, si:ch211-260e23, ulk1b, LOC100332293, tp53inp2a, pik3c3, map1lc3cl
